Organism: Homo sapiens
Source: Harmonizome dataset GO Cellular Component Annotations 2025
Set type: cellular component
Association: gene-cellular component associations from curated gene annotations
Measurement: association by literature curation

Genes (86):
RSPH10B2 PKD1 CAMSAP3 DNAH9 TSSK1B MNS1 PRKD2 OXCT2 DNAH11 CFAP300 DRC7 CFAP45 DNAH3 NPHP1 SCNN1A ADCY10 DNAAF5 DNAH17 CFAP161 ENKUR ROPN1 DNAH5 AKAP4 DRC4 DNAH2
DNAH7 IFT81 CFAP100 SORD IFT52 CEP20 ARL13B DAAM1 TSGA10 DYNC2H1 ANXA1 ROPN1L SPEF1 ROPN1B CFAP91 PAFAH1B1 DNAJB13 HAVCR1 CFAP251 BRWD1 IFT88 RSPH1 IFT46 WDR54 CABYR
CFAP52 CFAP20 DRC9 DNAH14 IFT27 IQUB CFAP206 DYNC2LI1 SPA17 OFD1 AK8 ODAD4 BBS2 RSPH9 CFAP70 DNAI4 RSPH3 CFAP61 INTU SAXO1 CABS1 DNALI1 WDR19 DNAH10 TAS2R43
RSPH10B MKKS DNAH6 BBS4 CFAP221 RSPH4A NME5 CATSPERG CFAP73 ARL13A IFT74

Gene set: motile cilium
A cilium which has a variable arrangement of axonemal microtubules, contains molecular motors, and beats with a characteristic whip-like pattern that promotes cell motility or transport of fluids and other cells across a cell surface. Motile cilia are typically found in multiple copies on epithelial cells that line the lumenal ducts of various tissues. Motile cilia may also function as sensory organelles. (Gene Ontology, GO_0031514)
Link: http://amigo.geneontology.org/amigo/term/GO:0031514
